GO term: outflow tract morphogenesis
Species: Rattus norvegicus
Database: Gene Ontology annotations
Description: The process in which the anatomical structures of the outflow tract are generated and organized. The outflow tract is the portion of the heart through which blood flows into the arteries.
Identifier: GO:0003151
Parent terms: is a anatomical structure morphogenesis; part of heart morphogenesis
Child terms with annotated genes: outflow tract septum morphogenesis (28); cardiac neural crest cell development involved in outflow tract morphogenesis (10); cell proliferation involved in outflow tract morphogenesis (2)
Aspect: biological process
Evidence codes: IEA electronic annotation; ISO sequence orthology; ISS sequence or structural similarity

Genes annotated directly (6):
- Zfpm2 (zinc finger protein, multitype 2): involved in, IEA
- Ryr1 (ryanodine receptor 1): involved in, ISS; ISO
- Sox11 (SRY-box transcription factor 11): involved in, ISS; IEA; ISO
- Plxnd1 (plexin D1): acts upstream of or within, ISO | involved in, IEA
- Cited2 (Cbp/p300 interacting transactivator with ED-rich tail 2): acts upstream of or within, ISO | involved in, ISO
- Hes1 (hes family bHLH transcription factor 1): acts upstream of or within, ISO | involved in, ISO

Genes annotated directly: involved in, IEA; ISO (19):
Bmpr1a, Dvl1, Dvl2, Foxh1, Gja5, Hand2, Hey1, Hey2, Heyl, Isl1, Nipbl, Notch1, Npy5r, Sema3c, Sfrp2, Sox17, Tbx2, Tbx20, Zfpm1

Genes annotated directly: acts upstream of or within, ISO (24):
Ankrd11, Atf2, Crkl, Dhrs3, Eya1, Fgf8, Fzd1, Fzd2, Greb1l, Hif1a, Jun, Lrp1, Lrp2, Mef2c, Msx2, Nedd4, Nkx2-5, Six1, Smarca4, Tbx1, Tbx3, Tfap2a, Thbs1, Wnt11

Genes annotated directly: involved in, ISO (15):
- Bmp4 (bone morphogenetic protein 4)
- Bmpr2 (bone morphogenetic protein receptor type 2)
- Ctnnb1 (catenin beta 1)
- Eln (elastin)
- Ilk (integrin-linked kinase)
- Nog (noggin)
- Npy1r (neuropeptide Y receptor Y1)
- Npy2r (neuropeptide Y receptor Y2)
- Pitx2 (paired-like homeodomain 2)
- Prickle1 (prickle planar cell polarity protein 1)
- Rbpj (recombination signal binding protein for immunoglobulin kappa J region)
- Tgfb2 (transforming growth factor, beta 2)
- Tgfbr2 (transforming growth factor, beta receptor 2)
- Tgfbr3 (transforming growth factor beta receptor 3)
- Vegfa (vascular endothelial growth factor A)

Further genes annotated to more specific terms (20):
Ednra Cdc42 Jag1 Eng Nrp1 Dicer1 Fgfr2 Edn1 Smad6 Rarb Robo2 Nrp2 Rara Folr1 Gata6 Twist1 Parva Smad4 Dvl3 Robo1
